Organism: Homo sapiens
Source: miEAA, GO Annotations indirect mature

microRNAs (1):
hsa-miR-18a-5p

microRNA set: positive regulation of sensory perception of pain (GO:1904058)
